regulation of protein secretion (GO:0050708)
Mus musculus, miEAA, GO Annotations indirect mature

microRNAs (54):
- mmu-let-7b-5p
- mmu-miR-10a-5p
- mmu-miR-10b-5p
- mmu-miR-1192
- mmu-miR-1195
- mmu-miR-124-3p
- mmu-miR-125b-5p
- mmu-miR-129-5p
- mmu-miR-136-5p
- mmu-miR-15a-5p
- mmu-miR-17-5p
- mmu-miR-181a-5p
- mmu-miR-1927
- mmu-miR-1933-3p
- mmu-miR-194-5p
- mmu-miR-19a-3p
- mmu-miR-296-3p
- mmu-miR-298-5p
- mmu-miR-301b-3p
- mmu-miR-3065-5p
- mmu-miR-3069-5p
- mmu-miR-3074-2-3p
- mmu-miR-3078-5p
- mmu-miR-3089-5p
- mmu-miR-30e-5p
- mmu-miR-329-3p
- mmu-miR-339-5p
- mmu-miR-340-5p
- mmu-miR-351-5p
- mmu-miR-362-3p
- mmu-miR-363-5p
- mmu-miR-466d-5p
- mmu-miR-466h-5p
- mmu-miR-466i-5p
- mmu-miR-466j
- mmu-miR-466k
- mmu-miR-466l-3p
- mmu-miR-466l-5p
- mmu-miR-466m-5p
- mmu-miR-466n-5p
- mmu-miR-466q
- mmu-miR-494-3p
- mmu-miR-495-3p
- mmu-miR-5134-5p
- mmu-miR-5135
- mmu-miR-669m-5p
- mmu-miR-706
- mmu-miR-709
- mmu-miR-741-3p
- mmu-miR-742-3p
- mmu-miR-804
- mmu-miR-875-3p
- mmu-miR-881-3p
- mmu-miR-96-3p
